Set: Primary cutaneous B-cell lymphoma
Species: Homo sapiens
Database: Enrichr library DisGeNET
Set type: genes associated with a disease
Resource: https://www.disgenet.org

Genes (17):
CDR3, TCL1A, CDKN2A, LOC102723407, CDKN2B, MIR17, BCL6, IGF2BP3, CD34, MIR17HG, JUNB, TEK, ANGPT2, PTEN, BCL2, IGHV3-69-1, TCL1B
